Organism: Homo sapiens
Source: Harmonizome dataset HMDB Metabolites of Enzymes
Set type: metabolite
Association: protein-metabolite associations by manual literature curation
Measurement: association by literature curation

Genes (77):
ABCB4, APOA5, ARFGAP1, ATP10A, ATP10B, ATP10D, ATP11A, ATP11B, ATP11C, ATP8A1, ATP8A2, ATP8B1, ATP8B2, ATP8B3, ATP8B4, ATP9A, BDH1, CEPT1, CHKA, CHPT1, CLC, LCAT, LPCAT1, LPCAT2, LPCAT3,
LRAT, LYPLA1, LYPLA2, MOGAT2, PCTP, PCYT1A, PCYT1B, PEBP1, PEBP4, PEMT, PITPNA, PITPNB, PITPNM1, PITPNM2, PITPNM3, PLA2G10, PLA2G12A, PLA2G12B, PLA2G15, PLA2G1B, PLA2G2A, PLA2G2C, PLA2G2D, PLA2G2E, PLA2G2F,
PLA2G3, PLA2G4A, PLA2G4B, PLA2G4C, PLA2G4D, PLA2G4E, PLA2G4F, PLA2G5, PLA2G6, PLB1, PLCD3, PLD1, PLD2, PLD3, PLD4, PLD6, PLSCR1, PLSCR2, PLSCR3, PLSCR4, PLSCR5, PLTP, PNPLA6, PTDSS1, SCGB1A1,
SGMS1, SGMS2

Set: PC(18:4(6Z,9Z,12Z,15Z)/18:1(11Z))
Link: http://www.hmdb.ca/metabolites/HMDB08235
